microRNA set: ACTL8
Species: Homo sapiens
Database: miEAA, miRTarBase mature

microRNAs (4):
- hsa-miR-148b-5p
- hsa-miR-186-5p
- hsa-miR-26a-5p
- hsa-miR-98-5p
